Organism: Homo sapiens
Source: DSigDB
Evidence: PubChem bioassay activity

Targets (6):
- AHR (aryl hydrocarbon receptor): AhR Potency (uM) 2.98493 uM
- AR (androgen receptor): Potency 0.0019 uM; Ratio Potency (uM) 5.05429 uM; Potency 7.5624 uM; Ratio Potency (uM) 8.48517 uM
- CFTR (CF transmembrane conductance regulator)
- NPSR1 (neuropeptide S receptor 1): Potency 1.9953 uM; Potency 11.2202 uM
- NR3C1 (nuclear receptor subfamily 3 group C member 1): Potency 0.0006 uM; Ratio Potency (uM) 0.000648625 uM
- WEE1 (WEE1 G2 checkpoint kinase)

Compound: CLOBETASOL PROPIONATE
